Organism: Rattus norvegicus
Source: Gene Ontology annotations
Aspect: biological process
Evidence codes: IMP mutant phenotype; ISO sequence orthology

Genes annotated directly (5):
- Agt (angiotensinogen): involved in, ISO
- Agtr2 (angiotensin II receptor, type 2): involved in, ISO
- Ptprf (protein tyrosine phosphatase, receptor type, F): involved in, IMP PMID:10699984
- Spry1 (sprouty RTK signaling antagonist 1): acts upstream of or within, ISO
- Spry2 (sprouty RTK signaling antagonist 2): acts upstream of or within, ISO

GO term: negative regulation of neurotrophin TRK receptor signaling pathway
Any process that stops, prevents, or reduces the frequency, rate or extent of the neurotrophin TRK receptor signaling pathway.
Identifier: GO:0051387
Synonyms: down regulation of nerve growth factor receptor signaling pathway; down-regulation of nerve growth factor receptor signaling pathway; downregulation of nerve growth factor receptor signaling pathway; negative regulation of nerve growth factor receptor signalling pathway; negative regulation of NGF receptor signaling pathway; negative regulation of NGF receptor signalling pathway
Parent terms: is a negative regulation of signal transduction; is a regulation of neurotrophin TRK receptor signaling pathway; is a negative regulation of cellular response to growth factor stimulus
Regulates: negatively regulates neurotrophin TRK receptor signaling pathway
